Disease: leiomyoma
Species: Rattus norvegicus
Database: Alliance of Genome Resources disease annotations
Description: A cell type benign neoplasm that is a benign tumor of smooth muscle cells.
Identifier: DOID:127
Synonyms: fibroid; fibroids; Fibroid Tumor; Fibroid Tumors; Fibroid Uterus; Fibromyoma
Parent terms: is a cell type benign neoplasm; is a Muscle Tissue Neoplasms
Child terms with annotated genes: uterine fibroid (14); leiomyomatosis (2)
Evidence codes: IDA direct assay; IEA electronic annotation; IEP expression pattern; IMP mutant phenotype

Associated genes (40):
- Bak1 (BCL2-antagonist/killer 1): marker via orthology, IEA based on BAK1 (Hsa)
- Pten (phosphatase and tensin homolog): marker via orthology, IEA based on PTEN (Hsa)
- Bcl2l1 (Bcl2-like 1): marker via orthology, IEA based on BCL2L1 (Hsa)
- Hnrnpm (heterogeneous nuclear ribonucleoprotein M): marker via orthology, IEA based on HNRNPM (Hsa)
- Comt (catechol-O-methyltransferase): marker via orthology, IEA based on COMT (Hsa) | implicated via orthology, IEA based on COMT (Hsa)
- Mki67 (marker of proliferation Ki-67): implicated, IDA PMID:22302692
- Kat6b (lysine acetyltransferase 6B): implicated via orthology, IEA based on KAT6B (Hsa)
- Pdgfa (platelet derived growth factor subunit A): marker via orthology, IEA based on PDGFA (Hsa)
- Tsc2 (TSC complex subunit 2): marker via orthology, IEA based on TSC2 (Hsa)
- Pdgfb (platelet derived growth factor subunit B): marker via orthology, IEA based on PDGFB (Hsa)
- Wnt7a (Wnt family member 7A): marker via orthology, IEA based on WNT7A (Hsa)
- Wnt5b (Wnt family member 5B): marker via orthology, IEA based on WNT5B (Hsa)
- Ptger3 (prostaglandin E receptor 3): marker via orthology, IEA based on PTGER3 (Hsa)
- Pcna (proliferating cell nuclear antigen): marker, IEP PMID:21896544 | marker via orthology, IEA based on PCNA (Hsa)
- Ccng1 (cyclin G1): marker via orthology, IEA based on CCNG1 (Hsa)
- Pcp4 (Purkinje cell protein 4): marker via orthology, IEA based on PCP4 (Hsa)
- Lnpep (leucyl and cystinyl aminopeptidase): marker via orthology, IEA based on LNPEP (Hsa)
- Parp1 (poly (ADP-ribose) polymerase 1): marker, IEP PMID:21896544
- Faslg (Fas ligand): marker via orthology, IEA based on FASLG (Hsa)
- Fgf7 (fibroblast growth factor 7): marker via orthology, IEA based on FGF7 (Hsa)
- Pgr (progesterone receptor): implicated via orthology, IEA based on PGR (Hsa)
- Kif5c (kinesin family member 5C): marker via orthology, IEA based on KIF5C (Hsa)
- Xrcc1 (X-ray repair cross complementing 1): implicated via orthology, IEA based on XRCC1 (Hsa)
- Cav1 (caveolin 1): marker via orthology, IEA based on CAV1 (Hsa)
- Bax (BCL2 associated X, apoptosis regulator): marker, IEP PMID:23789224
- Fgf1 (fibroblast growth factor 1): marker via orthology, IEA based on FGF1 (Hsa)
- Nos3 (nitric oxide synthase 3): marker via orthology, IEA based on NOS3 (Hsa)
- Bcl2 (BCL2, apoptosis regulator): marker via orthology, IEA based on BCL2 (Hsa) | marker, IEP PMID:23789224
- Mmp2 (matrix metallopeptidase 2): marker via orthology, IEA based on MMP2 (Hsa)
- Myc (MYC proto-oncogene, bHLH transcription factor): implicated, IDA PMID:22302692
- Fzd2 (frizzled class receptor 2): marker via orthology, IEA based on FZD2 (Hsa)
- Fgf2 (fibroblast growth factor 2): marker via orthology, IEA based on FGF2 (Hsa)
- Sfrp1 (secreted frizzled-related protein 1): marker via orthology, IEA based on SFRP1 (Hsa)
- Tgfbr1 (transforming growth factor, beta receptor 1): implicated, IMP PMID:17505012
- Ezh2 (enhancer of zeste 2 polycomb repressive complex 2 subunit): marker, IEP PMID:22504913
- Hmga2 (high mobility group AT-hook 2): implicated via orthology, IEA based on HMGA2 (Hsa)
- Csnk2b (casein kinase 2 beta): marker via orthology, IEA based on CSNK2B (Hsa)
- Igfbp6 (insulin-like growth factor binding protein 6): marker via orthology, IEA based on IGFBP6 (Hsa)
- Ar (androgen receptor): implicated via orthology, IEA based on AR (Hsa)
- Ptk2 (protein tyrosine kinase 2): implicated via orthology, IEA based on PTK2 (Hsa)

Further genes annotated to more specific terms (14):
- Col4a1 (collagen type IV alpha 1 chain)
- Col4a2 (collagen type IV alpha 2 chain)
- Nuak1 (NUAK family kinase 1)
- Ada (adenosine deaminase)
- Cd44 (CD44 molecule)
- Irs1 (insulin receptor substrate 1)
- Gstm2 (glutathione S-transferase mu 2)
- Fh (fumarate hydratase)
- Col6a3 (collagen type VI alpha 3 chain)
- Bet1l (Bet1 golgi vesicular membrane trafficking protein-like)
- Tnrc6b (trinucleotide repeat containing adaptor 6B)
- Dapk1 (death associated protein kinase 1)
- Ntm (neurotrimin)
- Gstm5l (glutathione S-transferase, mu 5-like)
